Transcription factor: Hnf4a (hepatocyte nuclear factor 4, alpha)
Organism: Rattus norvegicus
Source: UniBind robust binding sites (part 3 of 4)
Method: ChIP-seq peaks with a well-placed motif match, within 1000 bases of a transcription start site

Genes with a site, most supported first, continued:
Eeig2, Plppr4, Palmd, ENSRNOG00000053525, Arhgap29, Fabp2, Arln, Sec24d, ENSRNOG00000053168, Ostc, Papss1, ENSRNOG00000061584, Ppa2, Cenpe, H2az1, Gtf2b, Odf2l, Syde2, Rpf1, Pigk, Ptger3, Znrd1as1, Polr1h, RT1-S3, Flot1,
Cchcr1, Rxrb, Tap1, Btnl2, Rnf5, ENSRNOG00000000443, Neu1, ENSRNOG00000051805, RT1-O1l1, ENSRNOG00000039744, Clic1, Mpig6b, RT1-CE1, Vps52, Rgl2, Cuta, Srpk1, Mapk14, Cdkn1a, Pi16, Snrpc, Taf11, Fance, Sik1, Pdxk,
Agpat3, Pfkl, Slx9, Col18a1, Zwint, Ipmk, Tfam, ENSRNOG00000041291, Rhobtb1, Egr2, Dnajc12, Hnrnph3, Septin10, LOC120099025, Tspan15, Hkdc1, Ddx50, Slc35f1, Man1a1, Serinc1, Smpdl3a, ENSRNOG00000054949, Tspyl4, Frk, Marcks,
Traf3ip2, Slc60a2b, Gtf3c6, ENSRNOG00000059255, U3l5, Sesn1, Cep57l1, Mettl24, Ascc3, ENSRNOG00000050735, Hnmt, Stpg3, ENSRNOG00000016723, Ajm1, Lcn5, Dnlz, Rexo4, LOC120102096, Med27, Coq4, Trub2, Zer1, Miga2, Aif1l, Asb6,
Pomt1, Naif1, Ttc16, Lmx1b, Fbxw2, Cutal, ENSRNOG00000041308, Ndufa8, Morn5, Psmb7, Orc4, LOC120102058, Ccdc148, Ifih1, Gca, Grb14, Cers6, Abcb11, Erich2, Dync1i2, ENSRNOG00000042480, Prkra, Pjvk, Zfp385b, Ube2e3,
Nup35, Zc3h15, Ctnnd1, Clp1, ENSRNOG00000045557, Serping1, Fnbp4, ENSRNOG00000009140, Ptpmt1, Ddb2, Arfgap2, ENSRNOG00000059886, ENSRNOG00000053165, Alkbh3, Commd9, Slc1a2, Pdhx, Apip, Fbxo3, Cd59b, Hipk3, Cstf3, Prrg4, Emc4, Emc7,
Fam98b, ENSRNOG00000057230, Fsip1, Disp2, Ivd, Ppp1r14d, Rhov, Mapkbp1, ENSRNOG00000060187, Stard9, ENSRNOG00000012419, Ppip5k1, B2m, Slc30a4, Secisbp2l, Fam227b, Snrnp200, Bcl2l11, Tmem87b, Chchd5, Idh3b, Ubox5, Ddrgk1, Itpa, Rnf24,
Rassf2, ENSRNOG00000021263, ENSRNOG00000059311, Pcsk2, Polr3f, Dtd1, Kiz, Nkx2-2, Pax1, Napb, Cst3, Entpd6, ENSRNOG00000056483, Defb20, Id1, Bcl2l1, Nol4l, Pxmp4, ENSRNOG00000049688, C3h20orf173, Tldc2, Samhd1, Src, Tgm2, Lbp,
Dhx35, Hnf4a, Sys1, Pigt, Acot8, Zswim3, Slc35c2, Slc13a3, Tp53rka, ENSRNOG00000051007, Znfx1, Snord12c, LOC120101999, Adnp, Rtf2, Rnu6-1162, Nelfcd, Edn3, Lsm14b, Arfgap1, Polr3k, Actr3b, Wdr86, Hycc1, ENSRNOG00000047709,
Armc10, Fbxl13, Hgf, Crot, ENSRNOG00000060833, Cfap69, Ankib1, Krit1, Gatad1, Bet1, Pon3, Sdhaf3, Rpa3, Umad1, Mdfic, Tfec, St7, Wnt2, Tspan12, Ing3, Grm8, Fscn3, Tnpo3, Akr1b10, Cald1,
Slc37a3, Tas2r108, Mgam, Zyx, Ezh2, Zfp212, Rarres2, Spmip4, Prr15, Wipf3, Scrn1, Fkbp14, Ggct, Crhr2, Lsm5, Nt5c3a, ENSRNOG00000051748, ENSRNOG00000048807, Lancl2, Rps7-ps20, Ppm1k, Serbp1, Rpia, Fabp1, Rnf103,
Mat2a, Ctnna2, Tet3, Rab11fip5, Nat8f5, Tgfa, Snrpg, Tia1, C4h2orf42, Pcbp1, ENSRNOG00000059100, Anxa4, Isy1, Uroc1, Mrps25, Uba3, ENSRNOG00000061134, Bhlhe40, Lmcd1, Ssuh2, Tada3, Arpc4, Creld1, Tatdn2, Vgll4,
Tamm41, ENSRNOG00000052003, Mbd4, Ift122, Marchf8, Bms1, Atp6v1e1, Clec4a3, C1r, Ptms, Ing4, Mrpl51, Ltbr, Ndufa9, Rhno1, Etv6, Lrp6, ENSRNOG00000045840, Pik3c2g, Slco1a1, Ldhb, Etnk1, Bhlhe41, Ints13, Fgfr1op2,
Mrps35, Etfbkmt, Rdh10, Terf1, Xkr9, C5h8orf34, Arfgef1, Rrs1, Tgs1, Tmem68, Lyn, Plekhf2, Ccne2, Ints8, ENSRNOG00000044719, Tmem67, Tmem64, Ttpa, Casp8ap2, Akirin2, Ifnk, Aptx, Kif24, Myorg, Dnai1,
Fam219a, Sigmar1, Galt, Dnajb5, Vcp, Atosb, Arhgef39, Hint2, Fam221b, Clta, Melk, Stra6l, Trim14, Plppr1, Abca1, LOC120103234, Fkbp15, ENSRNOG00000014861, ENSRNOG00000015195, ENSRNOG00000051299, Kif12, ENSRNOG00000047870, Nfib, Snapc3, Focad,
Mir3554, Cdkn2b, Jun, Hook1, AABR07049299.1, Cyp2j10, Oma1, ENSRNOG00000022150, Pcsk9, Tmem61, ENSRNOG00000061352, Dhcr24, Acot11, Mrpl37, Cdcp2, Tceanc2, Tmem59, Czib, Scp2, Rnf11, ENSRNOG00000056985, ENSRNOG00000008105, ENSRNOG00000060975, ENSRNOG00000030154, Atpaf1,
Mknk1, Prdx1, Hectd3, Plk3, Snord55, Rps8, Snord46, C5h1orf50, P3h1, Ppcs, Zmynd12, Edn2, Foxo6, ENSRNOG00000009906, Mycl, Trit1, Ndufs5, Epha10, Snip1, Dnali1, Clspn, Sfpq, Zscan20, ENSRNOG00000049496, Nhsl3,
Txlna, Tinagl1, Pum1, Srsf4, ENSRNOG00000032018, LOC120103286, Sesn2, Mir3583, Xkr8, Stx12, Nr0b2, Dhdds, Catsper4, Extl1, Pafah2, Tmem50a, Syf2, Clic4, ENSRNOG00000036470, Mir6333, ENSRNOG00000027976, Fuca1, E2f2, Kif17, ENSRNOG00000016322,
Ubr4, Mfap2, Plekhm2, Fhad1, Vps13d, Angptl7, Gpr157, Per3, Dnajc11, Tas1r1, Kcnab2, Nphp4, ENSRNOG00000043193, Pank4, Pex10, Faap20, B3galt6, Sdf4, C5h1orf159, Strn, Ttc39d, Srsf7, Pkdcc, Eml4, Zfp36l2,
Ttc7a, ENSRNOG00000062019, Cwf19l2, Fam98a, Ttc27, Nlrc4, Spast, Dpy30, Togaram2, Ppp1cb, Lclat1, Slc4a1ap, Supt7l, Zfp513, Mpv17, Tcf23, ENSRNOG00000008605, Cenpa, Selenoi, Hadha, Ddx1, Nbas, ENSRNOG00000056615, Trib2, Rock2,
Cimip5, Nol10, Cpsf3, Itgb1bp1, Adam17, Klf11, Kidins220, ENSRNOG00000054844, Adi1, Trappc12, Sh3yl1, Ccdc71l, ENSRNOG00000043366, ENSRNOG00000051862, Dnajb9, Pnpla8, Ap4s1, Strn3, Heatr5a, Nubpl, Eapp, ENSRNOG00000054722, 2700097O09Rikl, Srp54a, LOC120093501,
Prpf39, Lrr1, Mgat2, Dnaaf2, L2hgdh, Dmac2l, Frmd6, L3hypdh, Dhrs7l1, Mnat1, Prkch, AABR07064867.2, Mthfd1, Rdh11, Zfp36l1, ENSRNOG00000045015, Scarna3, Susd6, Slc10a1, Med6, ENSRNOG00000054814, ENSRNOG00000052650, ENSRNOG00000053831, ENSRNOG00000055943, Zfyve1,
Psen1, Acot4, Acot5, Eif2b2, ENSRNOG00000061785, Pomt2, ENSRNOG00000060126, Rps6ka5, Cpsf2, Ubr7, Gon7, ENSRNOG00000051766, Ddx24, Serpina3l, Syne3, Setd3, Hhipl1, ENSRNOG00000048809, Ppp2r5c, Mark3, Naca, Baz2a, Cs, Esyt1, Pa2g4,
Rab5b, Ormdl2, Sarnp, Cactin, Slc39a3, Csnk1g2, Uqcr11, Dazap1, Sbno2, ENSRNOG00000047196, Misp, Polrmt, Hcn2, ENSRNOG00000057588, Akap8l, Wiz, ENSRNOG00000056811, Cyp4f40, Zfp472, Tcp11l2, Arl1, Rps12l4, ENSRNOG00000054263, ENSRNOG00000029837, Nr2c1,
Mrpl42, Nudt4, Tmtc3, Cep290, ENSRNOG00000055691, Krr1, Tbc1d15, ENSRNOG00000003993, Zfc3h1, Lyc2, Mdm2, Rassf3, Xpot, Helb, Mon2, Slc16a7, ENSRNOG00000061135, Tsfm, Tspan31, Rps26l1, Kif5a, Mars1, Gli1, R3hdm2, Stat6,
Mterf3, Ptdss1, Cox6c, Zfp706, Atp6v1c1, Angpt1, Med30, Taf2, Derl1, Tyw2, ENSRNOG00000056539, Sqle, ENSRNOG00000062170, ENSRNOG00000061402, LOC120093952, Arc, Them6, ENSRNOG00000051155, Cyc1, Hsf1, Bop1, Tmem276, Lrrc14, Recql4, Myh9,
Eif3d, Tst, Triobp, Maff, Josd1, Sack1f, ENSRNOG00000019070, Xpnpep3, L3mbtl2, Rangap1, Pmm1, Srebf2, Cyp2d3, ENSRNOG00000056943, Parvb, Ttc38, Trmu, Ttll8, Hdac10, Adm2, Alg10, ENSRNOG00000051808, Gxylt1, ENSRNOG00000060824, Rapgef3,
Tmem106c, Pfkm, Ccnt1, Ddx23, Drc2, Ddn, Kmt2d, Rhebl1, Lmbr1l, Tuba1c, Lima1, Letmd1, Tfcp2, Dazap2, ENSRNOG00000004725, Galnt6, Scn8a, AC119007.5, Nr4a1, Atg101, Csad, Znf740, Pcbp2, ENSRNOG00000054065, Yap1,
ENSRNOG00000053722, ENSRNOG00000056945, Icam4, Fdx2, Tmed1, Angptl8, Ecsit, Pigy, Matcap2, Tbx20, Snx19, Kcnj1, Srpra, Foxred1, Siral1, Rpusd4, ENSRNOG00000041369, Tlcd5, Oaf, Dpagt1, Hmbs, Hyou1, Atp5mg, Ube4a, Sidt2,
Apoa4, ENSRNOG00000058295, Cfap68, Fdxacb1, Layn, Slc35f2, Idh3a, LOC148004154, Lman1l, Loxl1, Adpgk, Senp8, Myo9a, LOC100360522, Map2k5, Smad6, Snapc5, Ids, Dis3l, Ints14, Clpx, Rasl12, Herc1, Ca12, Rps27l,
Lactb, Cgnl1, Tcf12, Zfp280d, Arpp19, Fbxo9, Cilk1, Mto1, Irak1bp1, Lca5, Me1, Cyb5r4, Cep162, Nt5e, Dipk2a, Rnf7, Slc25a36, Nmnat3, ENSRNOG00000052905, Foxl2, Armc8, Cep63, Anapc13, ENSRNOG00000054313, Acad11,
Pik3r4, Alas1, Tex264, Manf, C8h3orf18, Rassf1, Hyal1, Slc38a3, Rbm5, Traip, Uba7, Gmppb, Impdh2, ENSRNOG00000035456, Mir425, Prkar2a, Ip6k2, Uqcrc1, Map4, Ptpn23, Tmie, Cmtm6, Cmc1, Oxsr1, Myd88,
Acaa1a, Pomgnt2, ENSRNOG00000055245, Sacm1l, C3, Khsrp, Clpp, Safb, Kdm4b, Yju2, Mocs1, Unc5cl, Med20, Bysl, Ccnd3, Pex39, Mrpl2, Cul9, Dnph1, Ttbk1, Abcc10, Dlk2, Yipf3, Polr1c, Tmem151b,
Rcan2, Cyp39a1, Slc25a27, Bag2, Ptpn18, ENSRNOG00000023995, Cox5b, Vwa3b, ENSRNOG00000018102, Unc50, Txndc9, Nms, Il1rl1, Ercc5, Hibch, Slc39a10, Kctd18, Aox1, Casp8, Flacc1, Sumo1, ENSRNOG00000054208, LOC120094933, Ino80d, Mettl21a,
Fzd5, Smarcal1, Aamp, Bcs1l, Zfp142, Cyp27a1, Dnajb2, ENSRNOG00000055588, Farsb, ENSRNOG00000025970, ENSRNOG00000048478, Ap1s3, Rhbdd1, Slc16a14, ENSRNOG00000060225, Sh3bp4, Agap1, Scly, Per2, Asb1, ENSRNOG00000059110, ENSRNOG00000057389, Mterf4, LOC120094924, Araf,
Usp11, Ndufb11, Rbm10, Fundc1, Efhc2, Maob, Maoa, Med14, Mid1ip1, ENSRNOG00000058059, Dynlt3, Pim2, Wdr45, Bmp15, Wnk3, Ribc1, Smc1a, Apex2, Mid1, Hccs, Fancb, Mospd2, Cltrn, S100g, Syap1,
Sts, Dmd, Pola1, Eif2s3, Yipf6, Efnb1, Eda, Foxo4, Med12, ENSRNOG00000053721, Rtl8a, ENSRNOG00000021552, Pgk1, Chmp1b2, ENSRNOG00000045768, Nap1l3, Gla, Col4a5, Tmem164, AABR07041140.1, Il13ra1, Steep1, Ube2a, Septin6, Sowahd,
ENSRNOG00000062132, Mcts1, Apln, Enox2, Rap2c, ENSRNOG00000055050, Fam3a, Fam50a, Flna, Katna1, Ginm1, ENSRNOG00000055508, Rnu6-884, Dctn3l1, Utrn, Pex3, Adat2, Aig1, Nmbr, ENSRNOG00000055789, ENSRNOG00000052189, LOC120100161, ENSRNOG00000053505, Myb, Med23,
Vnn3, Rps12, Snord101, ENSRNOG00000060376, Rnf217, Hddc2, Hey2, Ncoa7, Echdc1, Pdcd6, Exoc3, Cep72, Tppp, ENSRNOG00000053323, Irx1, ENSRNOG00000057928, Adamts16, Srd5a1, Snora24, Mtrr, Fastkd3, Zfp273l-ps1, Ppp1r14c, Plekhg1, Akap12,
Ccdc170, Esr1, Cnksr3, Rnu6-859, Synj2, Plg, Prkn, Mpc1, ENSRNOG00000060227, Unc93a, Afdn, Rnu6-395, ENSRNOG00000061719, ENSRNOG00000061057, Psmb1, Tbp, Riok2, Ppp2r1a, LOC148007193, Mzf1, Ube2m, Chmp2a, Trim28, Rps5, Zfp110,
Zfp773-ps1, ENSRNOG00000042414, Ube2s, Rdh13, Leng8, Sult2a6, Nop53, C5ar2, Zc3h4, Tmem160, Slc1a5, Gng8, Calm3, Irf2bp1, Six5, Qpctl, Snrpd2, Mir330, Vasp, Fosb, Polr1g, Ppp1r37, Gemin7, Zfp296, Clasrp,
Relb, Bcam, AABR07002683.1, Zfp61, Smg9, Zfp428, Pinlyp, Phldb3, Dedd2, Cyp2a1, Rab4b, Hipk4, Pld3, Supt5h, Timm50, Fbxo27, Fbxo17, Dpf1, Zfp84, Eif3k, Map4k1, Nphs1, Lin37, Psenen, U2af1l4,
Cox6b1, Haus5, Tmem147, ENSRNOG00000061315, Gpi, Garre1, Lsm14a, ENSRNOG00000032733, Cebpg, Cebpa, ENSRNOG00000057563, ENSRNOG00000052011, ENSRNOG00000059068, Zfp536, Uri1, ENSRNOG00000037360, Iglon5, Zfp719, Ctu1, Klk15, Lrrc4b, Napsa, Pnkp, Ap2a1, Rcn3,
Flt3lg, ENSRNOG00000056212, Slc6a21, Ftl1, ENSRNOG00000057558, Ppp1r15a, Fgf21, Dbp, Sack1e, Spaca4, Cyth2, Odad1, Nomo1, Tph1, Tsg101, E2f8, ENSRNOG00000058637, ENSRNOG00000052766, ENSRNOG00000056203, Htatip2, Nipa2, Nipa1, Tjp1, Igf1r, ENSRNOG00000032310,
Fam169b, ENSRNOG00000054010, ENSRNOG00000051039, ENSRNOG00000051334, Klhl25, ENSRNOG00000054325, Rhcg, Pex11a, Idh2, Ttll13, Rccd1, Crtc3, ENSRNOG00000061889, Wdr73, Rps17, Cpeb1, ENSRNOG00000053477, LOC120100468, Ramac, ENSRNOG00000044405, Il16, Tlnrd1, Zfand6, ENSRNOG00000037327, ENSRNOG00000057423,
Cyp2c6v1l1, ENSRNOG00000061221, ENSRNOG00000053009, Folh1, ENSRNOG00000053971, ENSRNOG00000058465, Prss23, LOC102549852, ENSRNOG00000036296, Eed, Tmem126b, Ankrd42, Ddias, Alg8, Ints4, Thap12, Wnt11, Uvrag, Dgat2, Snord15b, Slco2b1, Lipt2, Ucp2, Fam168a, Arhgef17,
Atg16l2, Lamtor1, Trim21, ENSRNOG00000054972, Rrp8, Ilk, Cyb5r2, Ric3, ENSRNOG00000054551, LOC134478799, Dennd5a, Wee1, ENSRNOG00000026902, Ctr9, Insc, Nucb2, Arl6ip1, ENSRNOG00000051465, Vps35l, Dcun1d3, Lyrm1, Crym, Pdzd9, Eef2k, AC103221.1,
Mettl9, Snrpn, ENSRNOG00000059764, Il4r, Gtf3c1, Katnip, Xpo6, Nfatc2ip, Mapk3, Ypel3, Cdipt, Mvp, Maz, Zfp771, Zfp764l1, Prr14, Rnf40, Cfap119, Setd1a, Kat8, Prss8, Pycard, Rusf1, Mcmbp, Sec23ip,
Ate1, Htra1, ENSRNOG00000061037, Hmx3, Bub3, Oat, Abraxas2, Ctbp2, ENSRNOG00000053950, Glrx3, Zfp511, AC109844.1, Scgb1c1, Bet1l, Ptdss2, Hras, Mir3574, Sct, Eps8l2, Ctsd, Ins2, Phlda2, Shank2, Lto1, Lrp5,
C1h11orf24, Tbx10, Gstp1, Gstp3, Coro1b, Rbm4, ENSRNOG00000059634, Npas4, Cst6, Banf1, Eif1ad, Fibp, Efemp2, Rela, Znrd2, ENSRNOG00000062155, Cdc42ep2, Sac3d1, Ehd1, Map4k2, Nrxn2, ENSRNOG00000061966, Plcb3, Naa40, Mark2,
Atl3, ENSRNOG00000048966, Polr2g, Zbtb3, Bscl2, Eef1g, Fth1, Rab3il1, Fen1, Ddb1, Ccdc86, Mrpl16, Osbp, Fam111a, Tle4, Rorb, C1h9orf40, Carnmt1, ENSRNOG00000058389, Foxb2, ENSRNOG00000051301, Gda, Abhd17b, C1h9orf85, Klf9,
Ptar1, Tjp2, Fxn, Zng1a, LOC120100363, ENSRNOG00000053193, Rcl1, Insl6, Ric1, Atad1, Rnls, Lipa, ENSRNOG00000060252, ENSRNOG00000044566, Ide, Hhex, Rbp4, Pde6c, Noc3l, Cyp2c12, Cyp2c13, Tm9sf3, Pik3ap1, Arhgap19, ENSRNOG00000055976,
Rrp12, Ankrd2, Crtac1, ENSRNOG00000061408, Dnmbp, Erlin1, Chuk, Hif1an, ENSRNOG00000059594, Mrpl43, Twnk, Btrc, Hps6, Ldb1, Nfkb2, Slc68a1, Actr1a, Wbp1l, Taf5, Pdcd11, Calhm2, Slk, Sorcs1, ENSRNOG00000053954, Smndc1,
ENSRNOG00000058203, Smc3, ENSRNOG00000013993, Zdhhc6, Vti1a, Habp2, Casp7, Vwa2, Trub1, ENSRNOG00000056674, Ces2i, Ces2c, Cep20, ENSRNOG00000051382, Pdxdc1, Txndc11, Clec16a, Tvp23a, ENSRNOG00000002574, Hapstr1, Alg1, ENSRNOG00000047107, Mgrn1, ENSRNOG00000053718, Zfp597,
ENSRNOG00000003721, Srrm2, Mir5125, Elob, ENSRNOG00000058236, Prss27, Kctd5, Amdhd2, Ntn3, Ccnf, Pgp, Pkd1, Nherf2, LOC148002784, Fahd1, Hagh, Nubp2, Unkl, Cacna1h, Tekt4, ENSRNOG00000045537, ENSRNOG00000056131, Chtf18, Rpusd1, Wdr24,
Stub1, Wdr90, Pgap6, ENSRNOG00000054610, Bnip1, AC111369.1, ENSRNOG00000003977, Tlx3, Spdl1, LOC120095445, Pank3, Fbll1, Ccng1, LOC120095455, Ttc1, Thg1l, Irgm, Mapk9, Mrnip, Maml1, ENSRNOG00000003395, ENSRNOG00000059416, Zfp354c, ENSRNOG00000047344, Xtbd1,
C10h5orf15, Aff4, ENSRNOG00000054779, Septin8, Irf1, Cdc42se2, ENSRNOG00000000622, Gpx3, Ybx1-ps20, Slc36a1, Gria1, Mfap3, Larp1, Gemin5, Zfp672, ENSRNOG00000047803, Zfpl, LOC134480797, Arf1, ENSRNOG00000059978, Shmt1, LOC120095413, Slc47a2, Prpsap2, Adora2b,
Cenpv, Snord49b, Snord49a, Hs3st3b1, Pik3r5, Myh10, Ndel1, LOC120095368, Ctc1, ENSRNOG00000055799, Borcs6, ENSRNOG00000037672, Tmem107, Naa38, ENSRNOG00000045742, Polr2a, ENSRNOG00000061400, Gps2, ENSRNOG00000055817, Dvl2, ENSRNOG00000059956, ENSRNOG00000018881, Arrb2, Med11, Zmynd15,
Cxcl16, Pld2, Spag7, Kif1c, C1qbp, Derl2, Med31, ENSRNOG00000014865, Slc13a5, ENSRNOG00000044501, Ggt6, Emc6, Tax1bp3, Spata22, Aspa, Rap1gap2, LOC120095365, Mettl16, Rpa1, Smyd4, Wdr81, Tlcd2, Ssh2, Efcab5, ENSRNOG00000022502,
ENSRNOG00000035537, Blmh, Gosr1, ENSRNOG00000048517, Inpp5k, Myo1c, Rph3al, Rflnb, Vps53, ENSRNOG00000051188, Abr, Lgals9, Myo18a, Flot2, Nek8, ENSRNOG00000012579, Sdf2, Supt6h, Foxn1, Slc46a1, Vtn, ENSRNOG00000022657, Tmem97, Nos2, ENSRNOG00000055755,
LOC120095373, ENSRNOG00000035658, ENSRNOG00000054016, Utp6, ENSRNOG00000052610, ENSRNOG00000041437, ENSRNOG00000021780, Slfn2, Wfdc21, ENSRNOG00000051259, Ddx52, C10h17orf78, Ca4, Ppm1d, Rps6kb1, Cltc, Ypel2, Gdpd1, Mks1, Coil, Mmd, ENSRNOG00000002456, Stxbp4, Cox11, Spag9,
Tob1, Abcc3, Lrrc59, Mrpl27, Spop, Ngfr, Phb1, ENSRNOG00000052962, Snf8, Hoxb7, Hoxb5, Hoxb4, Nfe2l1, Kpnb1, Mrpl45, Mllt6, Rpl23, LOC134478777, Rpl19, Cdk12, Mien1, Zpbp2, Casc3, Top2a, Hap1,
Nt5c3b, Acly, Cnp, Dnajc7, Rab5c, Ghdc, Tubg2, ENSRNOG00000051065, ENSRNOG00000051179, Coa3, ENSRNOG00000051150, Ifi35, Brca1, ENSRNOG00000057955, Arl4d, Mpp2, Hrob, Rundc3a, ENSRNOG00000059149, Adam11, ENSRNOG00000062281, Eftud2, Dnaaf19, Gfap, Plcd3,
Hexim2, LOC120095423, ENSRNOG00000052490, Tanc2, Dcaf7, Taco1, Ern1, Cep95, Ddx5, C10h17orf58, Nol11, Psmd12, Apoh, 1700012B07Rikl, Abca8a, Abca5, ENSRNOG00000053652, ENSRNOG00000059380, Sox9, Slc39a11, Cog1, LOC120095402, Cd300a, Mrpl58, Atp5pd,
Kctd2, Armc7, Jpt1, Nup85, Tmem94, Unc13d, Mrpl38, Fbf1, Acox1, ENSRNOG00000010029, Sphk1, Mettl23, Jmjd6, ENSRNOG00000057615, LOC134478778, Septin9, Tmc6, Tmc8, Syngr2, Usp36, Engase, Cbx8, Tbc1d16, Ccdc40, Gaa,
Slc26a11, Endov, ENSRNOG00000061432, Baiap2, ENSRNOG00000058777, Anapc11, Alyref, ENSRNOG00000045985, Mafg, Pycr1, ENSRNOG00000057080, Gps1, Rfng, Slc16a3, LOC120095457, Narf, Fn3k, Metrnl, C11h3orf38, Rbm11, Btg3, Atp5pf, Cyyr1, Cct8, Krtap13-1l1,
Sod1, Hunk, Urb1, ENSRNOG00000059931, Cfap298, Il10rb, Mrps6, Chaf1b, Cldn14, Hlcs, Ttc3, Pigp, ENSRNOG00000052451, ENSRNOG00000056122, Psmg1, Mx2, Dcbld2, Nit2, ENSRNOG00000054480, Alcam, Dzip3, Cip2a, Gcsam, Slc9c1, Cd200l1,
Slc35a5, Atg3, Sidt1, Ccdc191, Qtrt2, Gtf2e1, Rabl3, Golgb1, Eaf2, Iqcb1, ENSRNOG00000055635, Fam162a, Mix23, Sec22a, Ccdc14, ENSRNOG00000049211, LOC148002626, Heg1, Snx4, Drc9, Lrch3, Tfrc, ENSRNOG00000046430, Slc51a, Ubxn7,
ENSRNOG00000057765, Acap2, Fam43a, ENSRNOG00000060165, Opa1, Uts2b, P3h2, Rfc4, Kng1, Crygs, Igf2bp2, Senp2, Ehhadh, ENSRNOG00000056559, U1, Parl, Yeats2, ENSRNOG00000045811, Gnb1l, Arvcf, Dgcr8, Dgcr6, Med15, Crkl, Mir130b,
Mir301b, 2610318N02Rikl, Mapk1, Ppm1f, LOC120095750, Fgd4, Dnm1l, Cebpd, Ube2v2, ENSRNOG00000055204, Brca2, Kl, Stard13, Rfc3, Stxbp2, Cd209a, Timm44, Evi5l, Wdr95, Hmgb1, ENSRNOG00000047329, Rasl11a, ENSRNOG00000062050, ENSRNOG00000062031, Zkscan5,
Zfp394, Cyp3a73, ENSRNOG00000061957, Lmtk2, Ccz1, ENSRNOG00000061964, Pms2, Aimp2, Kdelr2, ENSRNOG00000059466, Rnf216, ENSRNOG00000054485, Tnrc18, Wipi2, Foxk1, Card11, Gna12, Brat1, Iqce, Lfng, Mrm2, Mad1l1, Elfn1, Tmem184a, Mafk,
Micall2, Mir339, Get4, ENSRNOG00000059220, Pdgfa, Il3ra, Cyp3a9, Rpl31l15, Ap4m1, Taf6, Cnpy4, ENSRNOG00000001357, Trappc14, Stag3, Gpc2, Cldn3, Lrch4, ENSRNOG00000058398, Slc12a9, ENSRNOG00000057927, Ap1s1, ENSRNOG00000001426, Hspb1, Tmem120a, AABR07035832.1,
Mlxipl, Mettl27, Gtf2ird1, Kctd7, LOC120096116, ENSRNOG00000060495, Gusb, Sumf2, Cct6a, ENSRNOG00000060882, Glt1d1, Dhx37, Scarb1, Ddx55, Tmed2, Rilpl2, Sbno1, ENSRNOG00000058740, Cdk2ap1, Diablo, Mlxip, Rhof, Tmem120b, ENSRNOG00000056739, Rnf34,
Anapc7, Arpc3, Erp29, Naa25, Rpl6, LOC120096111, Ptpn11, Rita1, Slc8b1, Sds, Sdsl, Med13l, Rab35, ENSRNOG00000059703, Rplp0, Cox6a1, Dynll1, Coq5, Unc119b, C12h12orf43, Oasl, 4930519G04Rikl, ENSRNOG00000037566, Ube3b, ENSRNOG00000056283,
Lhfpl7, Crybb3, Pgam5, Cdh20, Rnf152, Tnfrsf11a, Tsn, LOC120096423, ENSRNOG00000047257, Epb41l5, Ptpn4, Insig2, Ddx18, Gpr39, Rab3gap1, Ubxn4, Zp3r, C4bpa, Srgap2, Fam72a, Rab29, Slc45a3, Zbed6, ENSRNOG00000051347, Ppfia4,
Cyb5r1, Rabif, Rnpep, Lmod1, Ipo9, ENSRNOG00000047923, Tnni1, Pkp1, Inava, Camsap2, AABR07021022.1, Nr5a2, C13h1orf53, Crb1, Cfhr1, Cfhr4, Glrx2, Trmt1l, Swt1, Rnf2, ENSRNOG00000052094, Shcbp1l, Npl, Ier5, Qsox1,
Angptl1, AABR07021503.1, Cacybp, Rc3h1, Tnfsf18, Suco, Mettl13, Dpt, Mpzl1, Ildr2, Pogk, Uap1, Fcgr2b, Cfap126, Ndufs2, B4galt3, Klhdc9, Vangl2, Pex19, Crp, Apcs, Spta1, ENSRNOG00000051430, ENSRNOG00000060190, Sdccag8,
ENSRNOG00000061007, AC115369.1, Ahctf1, Cdc42bpa, Acbd3, H3f3a, Sde2, Pycr2, Nvl, Eif3e, Degs1, Disp1, Brox, Aida, Rab3gap2, Iars2, Dusp10, LOC145788559, Spata17, Gpatch2, Prox1, Rps6kc1, Spata45, Pacc1, Dtl,
Ints7, Irf6, C13h1orf74, G0s2, Plxna2, ENSRNOG00000007917, Cr1l, Csf2ra, Tmem175, Gak, Atp5me, ENSRNOG00000034016, Tgfbr3, Lrrc8d, ENSRNOG00000061922, Mapk10, Arhgap24, Cds1, ENSRNOG00000057790, Mrps18c, Helq, Coq2, LOC100363472, ENSRNOG00000043926, Vamp9,
Bmp3, Antxr2, Naa11, Paqr3, Bmp2k, Cnot6l, Cxcl11, LOC120096747, Afm, Afp, Alb, Grsf1, Rufy3, Ugt2b1, Ugt2b34l1, Tmprss11e, Mir365-1, Noa1, Polr2b, ENSRNOG00000002127, Exoc1, ENSRNOG00000059729, Srd5a3, Pdgfra, Chic2,
Fip1l1, LOC134478784, ENSRNOG00000061144, Sgcb, Lrrc66, Nipal1, LOC120096757, Klb, Wdr19, Tlr6, Mir328b, Slc34a2, Pi4k2b, ENSRNOG00000058688, ENSRNOG00000049999, Ncapg, Fbxl5, Rab28, ENSRNOG00000006876, Bloc1s4, Grpel1, Sorcs2, Ablim2, Trmt44, ENSRNOG00000054929,
Lrpap1, Htt, Grk4, Nop14, Slc75a1, Rnf4, Nelfa, ENSRNOG00000055144, Tmem129, Fam53a, Uvssa, Ctbp1, Pisd, Drg1, Patz1, Pik3ip1, Tug1, C14h5orf52, Dusp18, Pes1, Sec14l3, Tbc1d10a, LOC120096858, Hormad2, Ap1b1,
Rasl10a, Gas2l1, Mrps24, Aebp1, Pold2, Gck, Ddx56, LOC120096792, Ccm2, Pkd1l1, Fignl1, Cobl, Pno1, Dnaaf10, Meis1, Spred2, ENSRNOG00000056722, ENSRNOG00000061602, Ugp2, Mdh1, Wdpcp, ENSRNOG00000056139, B3gnt2, Papolg, AABR07016640.3,
ENSRNOG00000053953, Cfap36, Prorsd1, Rtn4, Eml6, Cimip6, LOC120097301, ENSRNOG00000060365, Comtd1, Vcl, Plau, Myoz1, Usp54, Cfap70, Mrps16, Dnajc9, Fam149b1, LOC120097210, Spetex2c, ENSRNOG00000057894, Ngly1, ENSRNOG00000060406, ENSRNOG00000057844, Styx, ENSRNOG00000058374,
Ddhd1, ENSRNOG00000049130, ENSRNOG00000047250, ENSRNOG00000045893, Wdhd1, ENSRNOG00000011377, Mapk1ip1l, Dlgap5, Tmem260, Naa30, Tep1, Osgep, Apex1, Pip4p1, Ndrg2, Chd8, Snora72, Rab2b, Tox4, ENSRNOG00000059001, ENSRNOG00000049108, ENSRNOG00000047444, AC097037.1, Oxa1l, Psmb5,
Myh7, Jph4, Emc9, Psme2, Rnf31, Irf9, Mdp1, Ripk3, Nynrin, ENSRNOG00000051238, LOC120097205, LOC120097207, Zmym2, Gjb2, ENSRNOG00000010732, ENSRNOG00000046822, ENSRNOG00000010855, Ska3, Zdhhc20, Micu2, Rcbtb1, ENSRNOG00000053233, ENSRNOG00000056083, Sacs, Trim13,
Esco2, Ccdc25, Gulo, Trim35, ENSRNOG00000046753, Pnma2, Cdca2, Nefm, Defb42, Kif13b, ENSRNOG00000052066, Chmp7, ENSRNOG00000041287, Bin3, Sorbs3, Ppp3cc, Polr3d, Mir320a, Rcbtb2, Lpar6, Lrrc63, Cpb2, Zc3h13, Cog3, Slc25a30,
Tpt1, ENSRNOG00000001030, Lacc1, Ccdc122, Dgkh, Rgcc, Sugt1, ENSRNOG00000029808, ENSRNOG00000053876, Bora, ENSRNOG00000024813, Dis3, Klf5, ENSRNOG00000061933, Klf12, Uchl3, ENSRNOG00000024294, ENSRNOG00000045638, Mycbp2, ENSRNOG00000053968, AABR07019088.1, Scel, ENSRNOG00000057030, ENSRNOG00000032106, Slitrk1,
Gpc6, Dct, Tgds, Gpr180, Dock9, Clybl, Zic5, Zic2, Zmiz1, Ppif, Dennd6a, Arf4, Tasor, Wnt5a, Selenok, Cacna1d, ENSRNOG00000052302, Itih4, Nisch, Dnah1, Capn7, Eaf1, ENSRNOG00000057372, LOC120097670, Npy4r,
Glud1, Shld2, Mir346, Gpr15lg, Prxl2a, Dydc2, Sin3b, Slc35e1, Calr3, C16h19orf44, ENSRNOG00000014205, Rab8a, Zfp709, Ocel1, Babam1, Ushbp1, Ankle1, ENSRNOG00000059288, Rpl18a, Pik3r2, Pde4c, Cist1, Fkbp8, ENSRNOG00000019974, Rex1bd,
Comp, Cope, Ddx49, Sugp2, Armc6, Nr2c2ap, Cilp2, Gmip, ENSRNOG00000014055, Nat1, ENSRNOG00000047664, Nek1, Sap30, Fbxo8, Cep44, Spcs3, Aga, Wwc2, Trappc11, Rwdd4, ENSRNOG00000054453, LOC120097653, Sorbs2, Tlr3, Klkb1,
F11, ENSRNOG00000042015, Fgl1, Tusc3, ENSRNOG00000055187, ENSRNOG00000062284, ENSRNOG00000055088, Tnks, Saraf, Tex15, Nrg1, Mak16, ENSRNOG00000050771, LOC120097664, ENSRNOG00000015568, LOC120097673, Nsd3, Letm2, Gins4, ENSRNOG00000054572, Polb, Slc20a2, Vps36, Defb37, Agpat5
